Organism: Homo sapiens
Source: ChEA3 tissue library, hematopoietic
Content: genes co-expressed with the factor in samples of this tissue

Co-expressed genes (300):
NUP210P1 PSMA2P1 NOS2P1 RP11-359P14.3 IGHVIII-5-2 OR52E3P RP11-882I15.1 RP11-468N14.12 SOD2P1 SNRPGP6 KRTAP10-5 H2AC3P SNRPCP1 RP11-140C18.2 VN1R9P OR6C74 PGR RP11-296I10.5 AC018634.9 H2AB2 MTCO1P21 CYP8B1 MTCO1P45 RP11-175M2.1 AADAC
CDY22P RP4-799G3.2 RP11-453N3.1 BTG3P1 IFNA1 RP11-56P9.6 JCHAINP1 CYCSP4 KRT223P RP11-366M4.8 USH1G RP11-31K23.1 RP11-56P9.5 NUTF2P2 ME2P1 CBY2 DDX43P2 CARD14 ECM1P1 RIT2 SLC2A2 NTAN1P3 CH17-248H7.2 GXYLT1P4 RP5-1121H13.1
RP11-679I18.4 KRT18P18 OR4A2P CCER1 TTC39A RP3-454G6.2 NCMAP TUBBP9 THOC1 TTC36 COX6CP15 AC104057.1 RP11-153M7.3 MTCO2P7 CST9L RP11-129H15.1 TCP1P1 C10orf53 SVEP1 KB-1247B1.1 RPL7P45 QNG1 STSP1 CTD-2132H18.5 BEST3
PNLIPRP2 RP11-761B3.1 SGO1P1 ZNHIT3 AP001258.5 RAD51AP2 OR5K4 MTCO1P29 RP11-579O24.1 PROS2P ATP1B1P1 SOX5 RP11-613E4.5 VDAC3P1 HCG22 RP11-24C14.1 AC007618.3 ANKRD36C TRIM64C SHROOM2 OR11I1P C8A TRIM51JP AKAIN1 RP11-754I20.3
ARL1 TEX26 RPS27P16 RP11-767N6.2 OR8U3 LYARP1 GARS1P1 ANAPC5 DRD1 TMEM169 MARK2P8 ARPC3P2 RP11-529A4.4 RP11-288G3.4 NF1P1 ATP6V1B1 ABCC12 RP11-436M15.1 LPAL2 SNRPD1 SPACA6 RP11-56P9.10 AC104131.1 DNAJC8P1 LIMD1
TMEM128 TMEM260 OR2AG1 AC006335.11 RP11-262H14.5 RGS7BP RP11-744H18.1 TMEM145 MLANA NUTF2P7 RP1-273G13.2 RP11-589M4.4 GK5 GPR33 HORMAD1 SLFN12 SLC25A3P2 SPACA9 RP11-206F17.2 ALKAL2 NUP205 RP11-109L13.1 ELOBP2 CZIB TMEM213
CGNL1 RP11-342F17.1 ZP3 ALKBH4 TECRL RPL17P50 CDH17 NF2 NECTIN4-AS1 RPL35AP35 TAF12 SF3A3P1 IFNA13 STRC PPIE STARD10 SIM2 ZNF705G TSPAN12 IFT38 AC007279.2 MICOS10 FGB RP11-257I8.1 TSLIG1
SMARCE1P1 AC015922.7 RP11-147B8.2 RP11-305O4.2 OR6E1P RP11-440D17.1 RP5-994D16.11 RP11-58C22.1 CYP2C61P RP11-72M10.7 RP1-321E8.5 RP5-1047A19.6 SSX19P CT47A7 CTA-221G9.10 RP11-172C16.5 MRPL40 OTX2P1 RP11-734E19.1 LL22NC03-23C6.15 RP11-61D1.2 AC152010.1 OR10Q2P OR5M3 RP11-377H23.1
PASD1 AC114783.1 RP4-800O15.3 RP11-72I18.1 IFT25 BNIP3P3 RPS21P8 NOC2L OR1AC1P GABRR2 CD24P2 MTHFD2P3 CTD-2336H13.1 RP11-347H15.1 ATP8A2P2 OR4A47 RP5-1128N12.2 TLK1 CDC27P3 NPM1P43 RPS26P45 OR5B2 CENPV HLA-L ZNF552
RP11-158N24.1 AL049758.2 RP11-72J9.1 MTCO3P15 RP11-815D16.1 KRT18P20 SLC25A5P2 MON1B MPV17L2 GEMIN2 GALNTL5 AUNIP BOD1P1 AIM2 CDC50CP UBTFL5 PLCZ1 RP1-191J18.65 TRIM16L SERPINA4 AL596220.1 FLAD1 NXPE1 TPTE2P2 RGS21
HSPA8P16 HSPD1P18 RP11-383G10.1 SLC35F4 DTX2P1 ZNF394 SDHB RP11-344P13.3 RBFOX1 DYNC2LI1 AC004980.7 ABCA12 NR2C1 MARCHF9 IFT88 TRAPPC8 PHF6 ZCCHC17 AC098828.3 IFNA2 LHX9 SSBP1 ABCA4 PCDH19 CTC-327F10.1
RP11-613M10.8 IRF2BP1 RP11-227D13.2 CTC-281F24.3 ATP5MG PIK3R4 ANO2 PAGE5 HIF3A OR7G1 RPL17P11 IGLV10-67 GAGE1 UQCR10 NDUFA9 AC009945.4 OR13G1 COA8 SSX1 GGPS1 SLITRK5 NDUFC2-KCTD14 BMS1P15 CT55 KRT16P6

Transcription factor: SNAPC5 (small nuclear RNA activating complex polypeptide 5)
